# CHEMBL1982466

Organism: Homo sapiens
Source: DSigDB
Evidence: kinase inhibitor profiling, Roche panel

Targets (16):
- FYN (FYN proto-oncogene, Src family tyrosine kinase): Ki 5.01187 nM
- FLT1 (fms related receptor tyrosine kinase 1): Ki 0.630957 nM
- KDR (kinase insert domain receptor): Ki 3.98107 nM
- AURKA (aurora kinase A): Ki 10.0 nM
- LYN (LYN proto-oncogene, Src family tyrosine kinase): Ki 1.99526 nM
- HIPK4 (homeodomain interacting protein kinase 4): Ki 10.0 nM
- RET (ret proto-oncogene): Ki 3.16228 nM
- KIT (KIT proto-oncogene, receptor tyrosine kinase): Ki 7.94328 nM
- NTRK1 (neurotrophic receptor tyrosine kinase 1): Ki 12.5893 nM
- AXL (AXL receptor tyrosine kinase): Ki 6.30957 nM
- ROS1 (ROS proto-oncogene 1, receptor tyrosine kinase): Ki 3.98107 nM
- FLT4 (fms related receptor tyrosine kinase 4): Ki 3.98107 nM
- CSF1R (colony stimulating factor 1 receptor): Ki 7.94328 nM
- FRK (fyn related Src family tyrosine kinase): Ki 5.01187 nM
- ABL1 (ABL proto-oncogene 1, non-receptor tyrosine kinase): Ki 2.51189 nM
- BLK (BLK proto-oncogene, Src family tyrosine kinase): Ki 1.99526 nM
